# glucosidase II complex

Organism: Macaca mulatta
Source: Gene Ontology annotations
Aspect: cellular component
Evidence codes: IBA biological aspect of ancestor; IEA electronic annotation

A heterodimeric complex that catalyzes the trimming of glucose residues from N-linked core glycans on newly synthesized glycoproteins.

Genes annotated directly (2):
- GANAB (glucosidase II alpha subunit): part of, IEA; IBA
- PRKCSH (PRKCSH beta subunit of glucosidase II): part of, IBA; IEA

Identifier: GO:0017177
Parent terms: is a endoplasmic reticulum protein-containing complex; is a glucosidase complex
